microRNA set: phosphatidylinositol phosphate kinase activity
Species: Homo sapiens
Database: miEAA, miRPathDB GO Molecular function mature

microRNAs (2):
hsa-miR-101-3p, hsa-miR-218-5p
